Regulatory T(Treg) cell, Lung, Lung Cancer
Mus musculus, CellMarker 2.0

Cell Ontology: CL:0000815
Papers: Lipopolysaccharide-Mediated Chronic Inflammation Promotes Tobacco Carcinogen-Induced Lung Cancer and Determines the Efficacy of Immunotherapy. Cancer research 2020 (PMID 33122306) | Picturing of the Lung Tumor Cellular Composition by Multispectral Flow Cytometry. Frontiers in immunology 2022 (PMID 35145525)
Tissue: Lung
Condition: Lung Cancer

Marker genes (6):
- Cd3e (CD3 antigen, epsilon polypeptide): reported as CD3; experiment (PMID 35145525)
- Ptprc (protein tyrosine phosphatase receptor type C): experiment (PMID 35145525)
- Thy1 (thymus cell antigen 1, theta): reported as CD90; experiment (PMID 35145525)
- Foxp3 (forkhead box P3): experiment (PMID 33122306)
- Tnfrsf18 (tumor necrosis factor receptor superfamily, member 18): experiment (PMID 35145525)
- Cd4 (CD4 antigen): experiment (PMID 33122306, 35145525)
